Organism: Caenorhabditis elegans
Source: Alliance of Genome Resources curated wild-type expression

Genes expressed here (3):
- hlh-2 (Helix-loop-helix protein hlh-2): (Nematoda Life Stage, immunohistochemistry) PMID:9187144
- egl-18 (Putative transcription factor egl-18): (Nematoda Life Stage, in situ reporter) PMID:11532911
- elt-6 (Transcription factor elt-6): (Nematoda Life Stage, in situ reporter) PMID:11532911

Structure: ABarppap
embryonic cell
Identifier: WBbt:0005859
Parent terms: is a embryonic cell
